Organism: Homo sapiens
Source: Harmonizome dataset HMDB Metabolites of Enzymes
Set type: metabolite
Association: protein-metabolite associations by manual literature curation
Measurement: association by literature curation

Genes (34):
- CPT2 (carnitine palmitoyltransferase 2)
- LIPC (lipase C, hepatic type)
- LIPA (lipase A, lysosomal acid type)
- P4HB (prolyl 4-hydroxylase subunit beta)
- PNLIP (pancreatic lipase)
- APOA4 (apolipoprotein A4)
- CPT1B (carnitine palmitoyltransferase 1B)
- LIPF (lipase F, gastric type)
- PNPLA3 (patatin like domain 3, 1-acylglycerol-3-phosphate O-acyltransferase)
- CPT1A (carnitine palmitoyltransferase 1A)
- DGAT2 (diacylglycerol O-acyltransferase 2)
- APOE (apolipoprotein E)
- DGAT1 (diacylglycerol O-acyltransferase 1)
- PNLIPRP1 (pancreatic lipase related protein 1)
- MOGAT3 (monoacylglycerol O-acyltransferase 3)
- APOA1 (apolipoprotein A1)
- LIPG (lipase G, endothelial type)
- PNLIPRP2 (pancreatic lipase related protein 2 (gene/pseudogene))
- APOB (apolipoprotein B)
- LIPE (lipase E, hormone sensitive type)
- MGLL (monoglyceride lipase)
- APOA5 (apolipoprotein A5)
- CETP (cholesteryl ester transfer protein)
- CD36 (CD36 molecule (CD36 blood group))
- MOGAT2 (monoacylglycerol O-acyltransferase 2)
- LPL (lipoprotein lipase)
- SLC27A1 (solute carrier family 27 member 1)
- MOGAT1 (monoacylglycerol O-acyltransferase 1)
- MTTP (microsomal triglyceride transfer protein)
- CEL (carboxyl ester lipase)
- APOC3 (apolipoprotein C3)
- CES1 (carboxylesterase 1)
- PLB1 (phospholipase B1)
- PNPLA4 (patatin like domain 4, phospholipase and triacylglycerol lipase)

Set: TG(18:3(6Z,9Z,12Z)/20:2n6/20:4(8Z,11Z,14Z,17Z))
Link: http://www.hmdb.ca/metabolites/HMDB53092
